PMC4342183 F2
Homo sapiens, Enrichr library PFOCR Pathways 2023

Study: PMC4342183
Set type: genes read from a pathway figure of a published paper
Resource: https://pfocr.wikipathways.org/

Genes (14):
APC, BAMBI, CER1, DAAM1, NLK, RBX1, RBX1-PS, ROCK2, SIAH1, SKP1, SMAD3, SMAD4, SOST, WIF1
